CYCLOHEXANONE
Homo sapiens, DSigDB

Evidence: text mining of abstracts

Genes named with it (2):
- CXCR1 (C-X-C motif chemokine receptor 1): PMID 20928898, 21634386, 20803745, 23186327, 22642509
- DECR1 (2,4-dienoyl-CoA reductase 1): PMID 23931695, 23053084, 24048943, 23729190, 22605340, 20703875
